mmu-miR-296-5p
Mus musculus, Enrichr library TargetScan microRNA 2017

Set type: predicted targets of a microRNA
Resource: http://www.targetscan.org/

Genes (1759):
6430548M08Rik, Aagab, Aak1, Abcc1, Abcc6, Abcd1, Abcf2, Abcf3, Abhd17c, Abhd5, Abl1, Ablim2, Abr, Acacb, Acad8, Acap3, Accsl, Ache, Acod1, Acot13, Acsl6, Actr1a, Actr2, Acvr2a, Acvr2b,
Adam11, Adamts10, Adamts16, Adamts2, Adamtsl1, Adap1, Adarb1, Adcy9, Adcyap1r1, Adgrl1, ADIRF, Adora2a, Adra1b, Adra2b, Aebp2, Aen, Aff1, Agpat4, Agps, Ak1, Akt2, Akt3, Aldh1b1, Aldh3a2, Aldh7a1,
Alg6, Alkbh1, Alkbh4, Alpk3, Alx4, Amer3, Ammecr1l, Anapc2, Angel1, Ank3, Ankrd13a, Ankrd28, Ankrd33b, Ankrd46, Anxa11, Anxa6, Ap1m2, Ap2a1, Ap3s2, Ap5z1, Apba1, Apba2, Apbb1, Apc, Aph1a,
Apln, Apoc3, Aqp2, Aqp8, Arap1, Arap2, Arap3, Arf1, Arfgap2, Arhgap1, Arhgap26, Arhgap27, Arhgap31, Arhgef1, Arhgef12, Arhgef15, Arhgef19, Arhgef3, Arhgef7, Arid1b, Arid5a, Arih2, Arl4c, Arl6ip5, Armc6,
Armc7, Arnt2, Arpc4, Arrb1, Arsa, Asb1, Asb6, Asb7, Asic1, Atad3a, ATAD3B, ATAD3C, Atg14, Atg2a, Atg2b, Atg5, Atmin, Atosb, Atp1a4, Atp1b3, Atp2b2, Atp6v0c, Atp8b2, Atp9a, Atxn10,
Atxn7l3, AU040320, B3galnt2, B3gat1, B3gnt7, B4galt5, B9d2, Bag1, Bahd1, Baiap3, Bak1, Barhl1, Baz1b, Bbx, Bcam, Bcl11b, Bcl2, Bcl2l1, Bcl2l10, Bcl2l11, Bcl2l2, Bcl7c, Bcl9l, Bdkrb2, Bdp1,
Bean1, Begain, Bend3, Bet1l, Bmp1, Bmp8a, Bmp8b, Bok, Bpi, Bpifa1, Brpf1, Bsn, Btbd19, Btg2, C11ORF68, C11ORF87, C11ORF95, C14ORF119, C14ORF180, C15ORF38-AP3S2, C15ORF56, C16ORF45, C1galt1, C1ORF115, C1ORF226,
C1ORF56, C1rl, C22ORF46, C2cd4c, C2ORF72, C2ORF88, C3ORF18, C3ORF67, C3ORF70, C5ORF22, C5ORF51, C6ORF132, C6ORF15, C6ORF223, C8ORF4, C8ORF82, C9orf72, Ca5a, Cacna1e, Cacna1i, Cacnb1, Cacnb3, Cacnb4, Cacng2, Cacng6,
Cadm2, Cadm3, Cadps, Calml4, Camk2b, Camk2n2, Camkk2, Cand2, Cant1, Capn1, Capn10, Capn5, Capn8, Capns1, Card11, Ca3, Caskin1, Caskin2, Casz1, Cavin1, Cbarp, Cbfa2t3, Cbln2, Cbln3, Cbx2,
Cbx6, Cbx7, Ccdc120, Ccdc13, Ccdc181, Ccdc32, Ccdc59, Ccdc6, Ccdc60, Ccdc69, Ccdc85c, Ccnd3, Ccnjl, Ccr1, Ccr5, Ccser2, Cd200, Cd27, Cd274, Cd276, Cd300e, Cd34, Cd44, Cd5, Cd82,
Cdc14b, Cdcp1, Cdh24, Cdhr3, Cdipt, Cdk14, Cdk18, Cdk3, Cdk5r1, Cdk6, Cdkl2, Cdon, Cds2, Cdsn, Cdx1, Cebpa, Celf3, Celf5, Celsr1, Celsr2, Celsr3, Cemip, CEMP1, Cenpb, Cep104,
Cep164, Cep170b, Cep19, Cep41, Cercam, Cers1, Cfap263, Cgn, Chchd4, Chd6, Chdh, Chia1, Chmp4b, Chrm1, Chst14, Chst15, Chtf8, Cic, Cilk1, Cisd2, Cisd3, Cish, Clcn5, Clcn6, Clcn7,
Cldn5, Clec16a, Clic5, Clip1, Clip2, Clip3, CLLU1, Clmp, Clpp, Clstn1, Clstn2, Cluh, Clybl, Cmtm3, Cmtm4, Cmtr1, Cnn1, Cnnm4, Cntfr, Cntnap2, Coa3, Col13a1, Col14a1, Col18a1, Col23a1,
Col26a1, Col8a2, Coro1b, Coro1c, Coro2a, Coxfa4l2, Cplx1, Cplx2, Cplx3, Creb1, Crhr1, Crhr2, Cript, Crispld2, Crmp1, Crtc1, Crtc3, Csf3, Csnk1d, Csnk1g2, Csrnp1, Ctdsp1, Ctdsp2, Ctif, Ctnnd1,
Cttnbp2nl, Cux1, Cx3cl1, Cxcl12, Cxcr1, Cxcr5, CXORF40A, Cyb5r3, CYHR1, Cyld, Cyp19a1, Cyp1b1, Cyp26b1, Cyp2u1, Cyth1, Cyth4, Cyyr1, D630045J12Rik, Dab2, Dact3, Dagla, Dalrd3, Dazap2, Dbn1, Dcaf11,
Dchs1, Dclk2, Dcp1a, Dctd, Dctn2, Dcun1d2, Ddi1, Dedd2, Dennd1a, Dennd2b, Derl3, Dgcr6, DGCR6L, Dgkg, Dgkh, Dhdds, Dhx34, Dio2, Disp3, Dlg3, Dlg5, Dlgap2, Dlgap3, Dll4, Dlx4,
Dmbt1, Dnajb1, Dnajb12, Dnajc27, Dnajc5g, Dnmt3b, Dock2, Dock3, Dock8, Dok4, Dok7, Dolpp1, Dpt, Dpy19l1, Dpy19l3, Drg2, DSCR4, Dtl, Dusp3, Dusp4, Dusp7, Dusp8, Dynll2, Dyrk1b, E2f1,
Ebag9, Ece1, Edc4, Eea1, Eeig1, Eepd1, Efemp2, Efhd2, Efna1, Efna4, Eftud2, Egfl7, Egln1, Egr3, Ehd4, Ehhadh, Eif1ax, Elavl1, Elavl3, Elfn2, Elmo2, Eloa, Elovl5, Emp2, Emx1,
En1, Eng, Enpp5, Ensa, Entpd6, Epb41, Epha8, Ephb3, Epn1, Epn2, Eps8l2, Erg28, Erlin2, Espn, Espnl, Esrra, Esrrb, Erf, Ets2, Evi5l, Exd2, Exoc6b, Exog, Eya2, Faf2,
Faim2, Fam131a, Fam131b, Fam163a, Fam163b, Fam169b, Fam174b, Fam221b, Fam3c, Fam43b, Fam53b, Fam53c, Fam89b, Fan1, Fastkd2, Fat3, Fbxl16, Fbxl18, Fbxo10, Fbxo31, Fbxo36, Fbxw9, Fcer2a, Fchsd1, Fcmr,
Fgf11, Fgfr1op2, Fggy, Fgr, Fhdc1, Fhip2b, Fhl3, Fkbp5, Fktn, Flt1, Flt4, Fmnl3, Fmod, Fndc4, Fosl2, Foxf1, Foxj1, Foxl2, Foxn1, Foxn4, Foxp1, Foxp4, Frmd4a, Frmd8, Fscn1,
Fstl4, Fut1, Fut4, Fut7, Fzd1, Gabbr2, Gabrb3, Gabre, GAGE1, Galnt1, Galnt10, Galnt16, Galnt17, Galnt2, Galnt7, Garin4, Gas1, Gas7, Gata2, Gatad2a, Gatad2b, Gbx2, Gcc2, Gdap1l1, Gdf9,
Gdpd2, Gdpd5, Gemin4, Gfap, Gfod1, Gfus, Gga3, Gid4, Gigyf1, Gipc3, Git2, Gjb2, Gjd3, Glg1, Glis2, Glmp, Glyat, Gm20552, Gm2a, Gml, Gmppb, Gmpr, Gnat1, Gnaz, Gnb1,
Gnb2, Gnptab, Golga1, Golga7b, Gp5, Gpa33, Gpatch2l, Gpatch8, Gpc1, Gpc2, Gpcpd1, Gpd1, Gpihbp1, Gpr179, Gpr180, Gpr3, Gprin1, Gpsm1, Gpsm3, Gpx3, Gramd4, Grap, Grb2, Grhl1, Grhl2,
Grhl3, Grid1, Grik2, Grip1, Grip2, Gripap1, Grk2, Grk3, Grk6, Grpr, Gsdme, Gse1, Gsg1l, Gsk3b, Gstm3, Gstm5, Guca1b, H2aj, H2ax, H4c16, Habp4, Hars2, Hbp1, Hcfc1, Hcfc2,
Hck, Hcn3, Hdac4, Hdgfl1, Heatr6, Hectd4, Helz, Hes5, Hgsnat, Hic2, Hif1an, Hipk1, Hipk2, Hmg20a, Hmga1, Hmgcr, Hmgxb3, Hmx1, Hoxa3, Hoxa7, Hoxb13, Hoxb4, Hoxb5, Hoxb6, Hoxc13,
Hoxd3, Hpse, Hspa4l, Htatip2, Icmt, Ier5l, Iffo1, Ifngr2, Ift38, Igdcc3, Igdcc4, Igf1r, Igf2, Igf2bp2, Igfbp4, Igfbp5, Iglon5, Igsf3, Il17rd, Il18bp, Il1f10, Il1rl1, Il22ra1, Il2ra, Il4ra,
Ildr2, Impdh1, Incenp, Ing4, Inka2, Inpp5a, Insm1, Ip6k2, Ipo11, Ipo8, Ipo9, Iqce, Iqsec1, Irf1, Irf2bp2, Irgq, Ism1, Isx, Isy1, Itga11, Itga3, Itgae, Itgb3, Itih5, Itk,
Itpkb, Itsn1, Jade1, Jade2, Jade3, Jcad, Jdp2, Jph3, Jph4, Kank4, Kat2b, Kat5, Katnip, Kbtbd12, Kcna1, Kcnc4, Kcne1, Kcne2, Kcne3, Kcne4, Kcng4, Elk1, Kcnj12, Kcnj4, Kcnj5,
Kcnj9, Kcnk3, Kcnmb3, Kcnn3, Kcnq4, Kcns1, Kctd15, Kctd17, Kctd21, Kctd7, Kdm4a, Kdm6b, Keap1, Khsrp, KIAA0040, KIAA1147, KIAA1522, KIAA1755, Kif19a, Kif1a, Kif1c, Kif21b, Kif3c, Kifc2, Kit,
Klf13, Klf15, Klhl22, Klhl28, Klhl42, Klk10, Klkb1, Kmt2d, Kremen1, Kri1, Krt5, Krt72, Krt75, Krtap3-1, Krtcap3, Ky, Kyat1, L1cam, Lacc1, Lamc2, Lamtor1, Lamtor2, Large1, Larp4b, Lce3e,
Nrl, Lcor, Lcp2, Ldb2, Ldlrap1, Leprot, Lfng, Lgr6, Lhfpl3, Limd2, Lims2, LINC00598, LINC01465, Lingo2, Lipg, Lman2, Lmnb1, Lmnb2, Lmo3, Lmo4, Lmtk3, Lmx1a, Lmx1b, Lnpep, Loxl2,
Lpcat1, Lpin2, Lratd1, Lrch2, Lrch3, Lrch4, Lrfn1, Lrfn3, Lrfn4, Lrig1, Lrp2bp, Lrp8, Lrrc10b, Lrrc15, Lrrc20, Lrrc3, Lrrc41, Lrrc51, Lrrk1, Lsm11, Ltbp2, Ltk, Luzp1, Ly6g5b, Lypla2,
Lzts3, Macf1, Mad2l2, Mafg, Magea5, Bap1, Magi2, Magt1, Maml3, Man2a2, Manbal, Map2k4, Map2k7, Map3k13, Map3k3, Map4, Map7d2, Map9, Mapk3, Mapk4, Mapk8ip1, Mapk8ip3, Mapk9, Mapkapk2, Mapre2,
Marchf4, Marchf6, Marveld1, Masp1, Matcap1, Mbd2, Mboat2, Mcam, Mcc, Mchr1, Mcm2, Mecp2, Med13, Med18, Med22, Med9, Mef2a, Meis3, Meox1, Mesd, Metap2, Metrnl, Mex3a, Mex3d, Mfhas1,
Mgat4a, Mgll, Mgme1, Mical3, Micall1, Midn, Mks1, Mllt1, Mllt6, Mlxip, Mmp11, Mmp15, Mmp24, Mn1, Mnt, Mob2, Mobp, Mpp3, Mpst, Mrc2, Mro, Mroh6, Mrtfa, Mrtfb, Msi1,
Msi2, Msln, Msmb, Mst1r, Mtfr1l, Mthfr, Mtmr14, Mtss2, Mvb12b, Mxd3, Mxra8, Mybph, Myef2, Myh14, Myl6, Myl9, Mylk4, Myo18a, Myo18b, N4bp2l1, Naa15, Naa40, Naaladl1, Nacc1, Nacc2,
Naga, Nags, Naif1, Napb, Nars1, Nat8l, Nat9, Natd1, Nav1, Nbeal2, Ncald, Ncoa5, Ncs1, Ndel1, Ndor1, Ndp, Ndrg2, Ndst1, Necab2, Necap2, Nedd4, Nelfa, Nell2, Nemp2, Nes,
Neurl1b, Neurl4, Neurod2, Nexmif, Nf2, Nfam1, Nfasc, Nfat5, Nfatc1, Nfe2l1, Nfix, Nhlrc3, Nhlrc4, Nkd1, Nlgn3, Nmt1, Nnat, Nod1, Nog, Notch2, NOTCH2NL, Notum, Nova1, Nox4, Npas3,
Npepps, Nptx1, Npy4r, Nr2c2, Nr2f2, Nr3c2, Nr4a3, Nr5a2, Nrarp, Nrg2, Nrsn1, Nsd1, Nsun5, Nt5dc3, Ntn1, Ntsr1, Nucks1, Nudt3, Numbl, Nup133, Nxf1, Nynrin, Oaz2, Obsl1, Olig3,
Onecut2, Opa3, Orc5, Ormdl3, Os9, Osbpl5, Osbpl9, Osgin1, Osr2, Ost4, Otp, Otud7b, Otx1, P2rx1, P2rx7, P4ha1, Pacs2, Pacsin1, Pacsin3, Padi1, Pafah1b2, Paip2b, Pak6, Pakap, Panx2,
Parp16, Parp6, Parva, Parvg, Patj, Pax5, Pax6, Pax7, Pbx1, Pcbp4, Pcdh1, Pcdhga1, Pcdhga10, Pcdhga11, Pcdhga12, Pcdhga2, Pcdhga3, Pcdhga4, Pcdhga5, Pcdhga6, Pcdhga7, Pcdhga8, Pcdhga9, Pcdhgb1, Pcdhgb2,
PCDHGB3, Pcdhgb4, Pcdhgb5, Pcdhgb6, Pcdhgb7, Pcdhgc3, Pcdhgc4, Pcdhgc5, Pcnx3, Pcsk2, Pctp, Pdap1, Pde1b, Pde4a, Pde4dip, Pdgfa, Pdia5, Pdk2, Pdlim2, Pdxk, Pdxp, Pdzd4, Pdzk1, Peak1, Pebp1,
Pef1, Peg10, Pex16, Pex26, Pex6, Pfkfb3, Pfkl, Pgap3, Pgbd5, Phactr1, Phc2, Pheta1, Phf19, Phf2, Phf20l1, Phf21a, Phf21b, Phf24, Phkg1, Phldb2, Phldb3, Phox2b, Pigm, Pign, Pigz,
Pik3cg, Pik3r3, Pim1, Pimreg, Pip4k2b, Pitpnm1, Pitpnm2, Pitpnm3, Pkm, Pknox1, Pkp1, Pla2g15, Pla2g2a, Pla2g4c, Plat, Plbd2, Plce1, Pld1, Pld3, Plec, Plekha6, Plekhb2, Plekhg4, Plekhg5, Plekhm2,
Plekhm3, Plpp6, Plppr2, Plxdc1, Plxna1, Plxna2, Plxna4, Plxnb2, Pmfbp1, Pmm1, Pmpcb, Pnma8a, Podnl1, Podxl, Pogk, Pold4, Poldip3, Polr1b, Polr3gl, Pomp, Pomt1, Pou2f2, Pou2f3, Pou3f1, Ppan,
Ppara, Ppard, Ppargc1b, Ppfia3, Ppfia4, Ppfibp1, Ppm1f, Ppp1r10, Ppp1r16b, Ppp1r9b, Ppp2r5b, Ppp5c, Ppp6r2, Pptc7, Prdm11, Prdm12, Prdm16, Prdx2, Prelp, Prepl, Prex1, Prickle2, Prima1, Prkaa2, Prkaca,
Prkag1, Prpsap2, Prr14l, Prr29, Prrc2b, Prrt4, Prxl2b, Psd, Psd2, Psmc3ip, Psme1, Ptar1, Ptbp1, Ptcd3, Ptch1, Ptges, Ptges2, Ptgfrn, Ptgir, Ptgs1, Ptp4a3, Ptpn14, Ptpn5, Ptprf, Ptprt,
Pwp2, Tns1, Pygo2, R3hcc1, Rab11fip3, Rab11fip4, Rab11fip5, Rab15, Rab3il1, Rab8a, Rabep1, Rad23b, Rad54l2, Rad9a, Ralgapa2, Ralgps1, Ralgps2, Rap1gap2, Rapgef1, Rapgefl1, Rara, Rarg, Rasal1, Rassf2, Rassf3,
Rassf7, Rbfox2, Rbm14, Rbm15b, Rbm20, Rbm38, Rcc1l, Rcl1, Rd3, Recql5, Reep6, Relt, Ret, Retreg3, Rgcc, Rgma, Rgp1, Rgs6, Rhbdf2, Rhob, Rhobtb1, Rhot2, Ric3, Ric8b, Rimbp2,
Rims4, Rmnd5a, Rnd1, Rnd2, Rnf114, Rnf126, Rnf169, Rnf183, Rnf185, Rnf20, Rnf26, Rnf44, Rnpepl1, Ror2, Rph3a, Rpn2, Rpp25, RPS10-NUDT3, Rps19bp1, Rps6ka1, Rps6kl1, Rragd, Rrp15, Rrp7a, Rsf1,
Rspo4, Rtcb, Rtl6, Rtn2, Rubcn, Rufy4, Rusc2, Rxra, S100a16, Samd12, Samd14, Samd4, Samd4b, Samhd1, Sash1, Sbk1, Scmh1, Scml4, Scn1b, Scn5a, Scnn1a, Scrt1, Scube3, Sdf2l1, Sdhc,
Sdk2, Sec14l1, Sec14l3, Sec14l5, Selenbp1, Sema4f, Sema6b, Sema6c, Sema7a, Sepsecs, Serpina9, Serpine1, Serpinf2, Sertad1, Sertad2, Sesn2, Sestd1, Setd1a, Setd1b, Sez6l, Sfrp1, Sgsm2, Sh3bp5l, Sh3gl1, Sh3glb2,
Sh3pxd2a, Sh3pxd2b, Shank3, Shb, Shc3, Siae, Sin3b, Sipa1l3, Sirpa, Sirt3, Six4, Slc11a1, Slc12a4, Slc12a5, Slc12a9, Slc13a3, Slc18a3, Slc19a1, Slc22a23, SLC22A31, Slc23a1, Slc24a1, Slc24a4, Slc25a10, Slc25a18,
Slc25a22, Slc25a26, Slc25a29, Slc25a30, Slc25a42, Slc26a10, Slc27a1, Slc29a4, Slc2a10, Slc2a4, Slc30a3, Slc31a2, Slc32a1, Slc35a2, Slc35b2, Slc35c1, Slc37a1, Slc38a2, Slc39a13, Slc41a2, Slc48a1, Slc4a2, Slc6a16, Slc6a19, Slc6a20b,
Slc6a4, Slc6a6, Slc75a1, Slc7a1, Slc7a8, Slc9a1, Slc9a9, Slco3a1, Slfnl1, Slx4, Smarcc1, Smc2, Smg5, Smg6, Smim12, Smpd3, Smtn, Snai1, Snai3, Snapc4, Snx11, Snx16, Snx27, Snx29, Snx30,
Sobp, Socs4, Sorbs1, Sowahd, Sox1, Sox10, Sox11, Sox12, Sox13, Sox21, Spatc1, Specc1l, Sphk2, Spint1, Spn, Spns1, Spns2, Spns3, Spock2, Sprn, Spry4, Spryd3, Spsb4, Sptb, Sptbn4,
Sptlc3, Spty2d1, Spx, Srcin1, Srd5a3, Srebf1, Srek1ip1, Srf, Srgap2, Srl, Srp68, Srr, Srrm3, Srrm4, Srsf1, Srsf10, Srsf9, Ssna1, Ssr2, Sstr3, St3gal3, St6galnac1, St7l, St8sia1, St8sia3,
Stac2, Stac3, Stau1, Steap3, Stimate, Stk10, Stk24, Stk25, Stk40, Stn1, Strn4, Stum, Stx11, Stx12, Stx16, Stx18, Stx7, Stxbp1, Sufu, Supt7l, Surf4, Susd3, Suv39h2, Syde1, Syne3,
Syngap1, Syngr1, Synj2bp, Synpo, Synrg, Syp, Sypl2, Sys1, Syt11, Syt13, Syt2, Syt7, Szrd1, Tacr2, Taf9b, Tanc2, Taok1, Taok3, Tapt1, Tatdn2, Tax1bp3, TAZ, Tbc1d10b, Tbc1d14, Tbc1d20,
Tbc1d22a, Tbc1d24, Tbc1d5, Tbkbp1, Tbl2, Tbrg1, Tceanc2, Me1, Tcf21, Tcf7, Tead2, Tead3, Tef, Telo2, Tenm4, Tent4a, Tex13b, Tex22, Tfb1m, Tgfb1, Tgfb3, Tgfbr1, Tgm1, Thap3, Them4,
Thoc2, Thy1, TIAF1, Tifab, Tirap, Tjap1, Tll2, Tlr7, Tlx2, Tlx3, Tm9sf4, Tmed9, Tmem120a, Tmem121b, Tmem123, Tmem131, Tmem132c, Tmem132e, Tmem135, Tmem151a, Tmem184a, Tmem184b, Tmem186, Tmem201, Tmem219,
Tmem229b, Tmem234, Tmem248, Tmem25, Tmem250, Tmem254, Tmem33, Tmem41b, Tmem51, Tmem52, Tmem63b, Tmem79, Tmem86a, Tmem87b, Tmem94, Tmod1, Tmod2, Tmprss2, Tmt1a, Tmub1, Tmub2, Tnc, Tnfaip2, Tnfrsf12a, Tnfrsf18,
Tnfrsf1a, Tnfsf13b, Tnip2, Tnk2, Tnni1, Tnrc18, Tnrc6b, Tns2, Tob2, Tom1, Tom1l2, Tomm40l, Topors, Tor4a, Lcp1, Tpcn2, Trabd, Traf4, Trak1, Trappc1, Trappc10, Trarg1, Trh, Trim41, Trim66,
Trim67, Trim7, Trim9, Trip10, TRL-AAG2-3, Trp53i11, Trp73, Trpc4ap, Trpm4, Trub2, Tshz2, Tsku, Tspan11, Tspan18, Tspan3, Tspan33, Tspan4, Tspan9, Tspyl1, Ttc28, Ttn, Ttpal, Tub, Tubb4a, Tusc2,
Tyk2, Tyro3, Ubash3b, Ube2d4, Ube2g2, Ube2j1, Ube2l6, Ube2m, Ubqln3, Ubr1, Ubtd1, Ubtf, Ubxn10, Ucp3, Unc119b, Unc13a, Unc45a, Unc5a, Unc5c, Unk, Unkl, Uqcc1, Urm1, Usb1, Usf1,
Usf3, Ush1g, Usp12, Usp13, Usp15, Usp2, Usp30, Usp31, Usp35, Usp46, Usp47, Usp9x, Vash1, Vat1l, Vax1, Vcf1, Vcp, Vdr, Vgf, Vipas39, Vipr2, Vkorc1l1, Vmac, Vps25, Vps37d,
Vps53, Vrtn, Vsig10, Vstm2l, Vtcn1, Vti1a, Vwa1, Vwf, Wasf2, Wbp1l, Wdr4, Wdr48, Wdr5, Wdr81, Wdr82, Wdr91, Wdtc1, Wfikkn2, Wipi2, Wnk3, Wnt2, Wnt4, Wnt5a, Wnt7b, Wscd1,
Xkr7, Xpnpep1, Xtbd1, Zbtb34, Zbtb39, Zbtb4, Zbtb40, Zbtb46, Zbtb47, Zbtb7a, Zbtb7b, Zc3h10, Zc3h12b, Zc3h12d, Zc3h4, Zcchc17, Zcchc18, Zcchc3, Zdhhc2, Zdhhc22, Zdhhc7, Zdhhc8, Zdhhc9, Zfat, Zfhx3,
Zfp148, Zfp207, Zfp212, Zfp219, Zfp24, Zfp28, Zfp3, Zfp319, Zfp36l2, Zfp385a, Zfp445, Zfp46, Zfp512, Zfp512b, Zfp516, Zfp518a, Zfp523, Zfp541, Zfp592, Zfp629, Zfp661, Zfp704, Zfp710, Zfp740, Zhx1,
Zhx3, Zkscan8, Zmiz2, Zmym3, Zmynd8, ZNF862, Znrf1, Sp2, Zswim4
